Organism: Homo sapiens
Source: Harmonizome dataset JASPAR Predicted Human Transcription Factor Targets 2025
Set type: transcription factor
Association: target gene-transcription factor associations predicted using known transcription factor binding site motifs
Measurement: association by computational motif search

Genes (1296):
H4C15, H3C7, TMEM225B, ACVR1B, PTP4A1, DSPP, GSTO1, VAPB, ZBTB10, ZIM3, VTA1, SPATA17, ADH7, IFIT1B, DUT, F9, TCEAL6, BPNT1, PNISR, EVI5, MSTN, EYS, TSHB, TRIM64, PCDHGA5,
BCHE, AMY2B, LINC02762, TAAR6, CNGB3, CDH19, ST18, PDE8B, EPHB1, CP, UFL1, SH3RF2, PAX5, FMC1-LUC7L2, CDRT15L2, ANXA10, TTC21B, GULP1, ACSL5, NUDT13, KIAA0408, SELE, ATAD2, KLHL4, GALP,
CDC73, DECR1, NCKAP5, SPX, MBL2, OR5M1, SLC71A1, NIPSNAP3A, KLF17, ASB4, STX19, IFNA21, SH3BGRL2, IFNA7, FABP9, VN1R1, IFNA16, CUBN, SMARCA2, POU5F1B, RGS1, PITRM1, KRTAP2-3, ANTXR2, SSR3,
GALNT5, BTN3A3, PCDHA2, SEPTIN7, CLEC1B, MRAS, OR4A15, PLRG1, ASAH2, MS4A12, NMUR2, SPNS1, KCTD18, CASD1, OR5D14, OR5V1, AGTR2, TSPAN7, H2BC4, DEFA4, GSTA2, FGB, EED, SEL1L, ATAT1,
OR5T3, A1CF, KCTD3, OR8K5, MAGED1, TDRD3, NHLH2, NMBR, MNDA, ABCB1, LPAR4, SYTL5, TAS2R40, CD3E, PTGER2, IDS, HTR3E, FMO1, IFNA10, OR4A47, CTSV, ANKRD55, LDLR, GUCY2F, ASB17,
GRXCR2, CD2, OR5H2, PCDHA8, TLR1, HRNR, EIPR1, GPR63, ATL1, ZC2HC1B, C1QTNF7, ZNF705A, CSN1S1, ASDURF, GPATCH2, CFAP47, CBLN2, CNOT10, FAM204A, SH3BGRL, RBAK-RBAKDN, LUM, IRGM, SPRY3, CXCL5,
CPNE1, IL3RA, RASL12, INTS2, ZSWIM4, KRTAP5-7, FOLR3, ZNF397, INMT, FDCSP, ATXN1L, SCN3A, SULT1C4, IFNG, PEX5, BUB1B-PAK6, ZPBP, PHF8, SUCO, CYP4A22, ICOS, ANKRD12, OR10A7, OR2L13, UGT2B7,
CATSPERB, RPL27, TAFA2, SLC17A4, GPRC6A, NLGN4Y, GPR65, SMIM17, OR4K13, LRRK2, PRIMPOL, KRT1, OR4D11, NCAPG, AGFG1, ZNF233, EHBP1, OR2A7, NXPE1, TMEM41B, TOR1AIP1, NPVF, SLC38A3, KLHL41, RGS18,
FYCO1, ZNF3, ACVR2A, PRKG2, DDX5, ZNF532, CT83, S100A9, PMEL, RPP30, HEATR1, CEP63, USP45, H2AC11, CENPVL1, CSNK2A2IP, TCEANC, UGT3A1, DHRS7, PRRT1, MYPN, GLMN, MMP26, GIMAP6, CCR5AS,
CAPZA2, TGDS, MAGOHB, BAAT, CTNNB1, NT5C1B-RDH14, TMPRSS11D, RADX, BMPER, PSKH2, POLR3E, OR4B1, GPR45, STARD5, STOML3, FBN2, CDKN1B, SLC25A46, KIT, CALM1, EPG5, SMR3B, SLC11A1, NOX4, OR5T2,
KRT7, FAM25G, PIK3C2G, TTC36, HTN3, JAM3, STEAP2, PNKD, GNAT3, TYRP1, RNF43, EHHADH, MAGEA9, KLRC4, TLR7, SPDYA, CPAMD8, MRPL37, MRPL30, ST6GALNAC3, RIPOR2, PHOX2B, TMEM165, MAP1B, AGXT,
IL26, FSHB, KDM2B, SSB, THYN1, NREP, CDH11, NOX3, OR6C75, TMEM182, ACSM6, TRIM23, AGO3, ACAD8, KRTAP20-2, TOP2A, KANSL1, SLC10A4, RAD52, EIF1AY, OR2G6, MAGED2, ZBTB38, WWTR1, TSC22D2,
CCT2, KCNJ8, VEPH1, OR5K2, MAGEA8, OR4N4, REXO2, LRP12, TOR3A, UGT2B28, UGT2A1, TSPAN6, ZNG1E, OR4N4C, OR1R1, SLC67A2, ERGIC2, COBLL1, HLA-B, OR5B3, SDR42E2, CRADD, SAMD3, FBXL22, PKIA,
CLEC4E, PCDHGB7, COL28A1, TTBK1, HYLS1, TM9SF4, RAPGEF4, MC5R, NUTM2G, USP30, CD84, OR5A2, WAS, EXOC1, EXOC6, CYP7A1, ASNS, TAX1BP1, TCP11, TTLL3, SLCO1B1, CAPNS1, CROCC, GJA9, S100PBP,
SRY, SPDYE18, TMEM200A, AASDHPPT, ALG10B, ABCA9, TAF13, FASTKD3, GAPT, ARMCX5-GPRASP2, SSX2B, PHF20L1, UTP4, FHIP2B, GARIN6, LY6S-AS1, EPCIP, SYT9, BRIP1, SERPINB5, SNCAIP, DMRTA1, TRIM59, KRTAP19-1, CCL23,
KRT10, OR8H3, HSF2, ZMYND11, RNASE3, NCK2, LARP7, DBF4, GNAO1, EPC1, IFNA1, PMPCB, WDR36, NDUFAB1, NPIPB11, OR7D4, FMO4, OR2T7, PDS5B, TOGARAM2, SYNPO2, TRAK2, TAS2R20, FAM177B, HDAC8,
BRDT, SEMG2, ZNF674, JPH2, OR5AK2, PPP1R3A, DEFB125, CR2, PNRC1, RALGAPA1, NRAS, RAB9B, TVP23C-CDRT4, OR11H7, SPANXB1, PCDHA6, SP140, SUMO4, CDK8, NARS2, RGS21, ARHGAP15, METAP2, HADH, CYLC1,
ADD3, PLN, CLDN10, POLG2, MRNIP, NKAPD1, CEP15, HIGD2A, NMRAL1, DEFB113, TSACC, KRTAP13-1, TRUB1, ROBO2, MYOM1, ZNF883, KCNJ1, USP20, CRYAB, SPANXA2, GLOD5, KLHL9, ACTBL2, PNLIPRP3, FKBP7,
FKBP1C, ATP7A, PGK1, LTV1, MAPK8, ATP5PB, SCGB1C2, HEXB, GLB1L3, IFI16, PPP4R4, ARHGEF10, CLDN18, GLYATL3, EXOSC2, REEP3, TMEM98, ADPRH, HVCN1, ARRDC2, ABCA8, GC, CCDC190, PRKAR2B, MC3R,
KLK14, TMEM207, KRTAP19-4, PHC3, UNC119B, NUP133, TET2, WFDC11, MPG, PERP, TCHHL1, PCDHA5, DDX3X, AP1AR, H3-5, DRC8, LSAMP, JARID2, HERC2, ADARB1, BPIFB4, SPANXN4, SLC30A10, MED23, ADAM28,
ANXA1, KIF14, ARID5B, ABCA6, FTSJ1, SPACA1, NT5M, MDM2, DUSP11, CXXC4, KLRK1, ENTHD1, ZSCAN5A, ABCC9, GOLGA4, ENPP3, TBP, CDK1, GKN2, TOPBP1, HNF1A, IMPG1, HOXC12, TRNP1, WWOX,
TMEM258, LGMN, BASP1, FDFT1, MS4A2, P2RY10, EMP1, APELA, FEN1, SPANXN3, MPV17, FAM47C, TTF2, KRTAP9-9, CDC14A, DEF8, CDKAL1, GORASP2, OR4P4, MLNR, SPRR1B, KCNRG, TGFB2, FETUB, LRRTM4,
ASF1A, CUTC, MAPRE2, NDRG1, SIN3B, STXBP3, CHTOP, CLVS1, TKFC, SMIM31, CASQ2, ZNF410, NOTCH2, RIMKLB, POLR3G, OR10J5, OR10J1, FNDC9, B4GALT3, KRTAP9-6, AMPD2, ANKRD44, TAS2R16, MRO, ABI3BP,
INSIG1, TIMM9, CXCL8, SERPINE3, HMGCR, HEATR9, ACMSD, PRRG4, SLPI, GNPDA1, KIAA0586, CWC27, STEEP1, OBI1, H2BC15, FIRRM, PLA2G2A, NLGN4X, MAML2, ZNF85, GJE1, MRPL49, FGF10, EPN2, ANGPTL1,
KRTAP9-2, EEF1B2, CD36, MPP4, DNAJB11, OR2W1, EXO1, FRMD6, NDUFS1, DTHD1, DEFB1, CFC1B, CENPC, FAU, OVOL2, ARHGAP12, TNPO1, CCDC43, RNF185, DNAAF1, YIPF6, TMEM62, OCRL, HLA-DRB5, DNASE2B,
TTC23L, FNDC3B, GNRH2, FYB2, ITGA1, PATL2, OR8J1, DPH5, VSNL1, RHBDD1, AARD, OR5D18, TMEM209, OR2M3, B2M, PHC1, ZNF670, ZNF217, PELO, CENPN, CRYGS, SMIM8, GPHB5, B3GALT2, CC2D2B,
KRT20, KLRD1, NUSAP1, IZUMO1, FBXW10, OSGEP, OPN3, OR10AG1, NPIPB8, KIF5A, CCDC198, TLCD5, H4C7, WASH8P, STRIT1, HSFX3, OPN1MW3, KRTAP2-2, LRRC28, SRD5A3, PPP3CA, IFT88, RSRC1, ELP2, SH2D1B,
PDHA2, CTSK, GNE, FCRLB, RAD54B, NDNF, HSD17B4, F2RL2, GLRX5, KRTAP20-3, TFAP2D, CHMP2B, OR3A2, PLA2G4A, MGST1, WDR75, TRIM22, FZD1, TYRO3, SLC7A3, CGGBP1, GHR, CYP4Z1, EIF3C, SLCO1C1,
OR10G7, SCLT1, GATB, KRTAP9-8, ASCL3, OGFOD2, COMMD3-BMI1, ZNF483, OR4E2, NUMA1, DDX53, ALDH8A1, CBL, SCN8A, THEMIS, MYL1, BHMT2, MAGED4, LCOR, FMN1, SLC39A6, FCRL5, ARHGAP11B, SLC16A4, LRTOMT,
PPP1R9A, FCGR1A, CTR9, LCE1C, SLC5A2, CSRP3, PLEKHG7, TMPRSS11B, FAM3B, PCDHGA10, ACOT6, TMEM236, RB1CC1, PDE1A, OR4Q2, NPIPB7, SMC3, TINAG, MS4A3, MRPS30, MAPK7, BZW1, TRPC1, A4GNT, NTS,
TUBGCP5, DENND2B, NECTIN3, PYDC5, LRRC51, CABCOCO1, TRIM51G, LINC02210-CRHR1, SCYGR2, SLC61A1, ARHGAP11A-SCG5, HLA-DQB2, CCDC175, DRC7, KRT39, AGPS, PBLD, MYLK4, PFN2, OR7A5, SOS1, SMARCC1, CTSC, RPAIN, NRP2,
OR1J4, OR2M2, AGAP9, SMIM10, PTHLH, SLC17A8, ABCB4, PCDHA10, EPCAM, MRPL10, DNPEP, IMMP2L, PPIAL4A, MUC15, CDY1, PFKM, POLR3F, TMEM64, TLL1, PRKD1, NRM, GANC, TRAPPC12, ZNF546, SLC13A1,
MRLN, PPIAL4C, LRRC46, OR2T12, GBA3, ACSM3, TARBP2, SLITRK5, NAE1, SPTLC3, FAM114A1, KLRC4-KLRK1, SLC19A1, SGMS2, GALNT3, PRDX5, ZFX, DGKB, DHX38, TRIB3, DCLRE1B, ARHGEF26, RTP5, SNTG1, PPRC1,
OR5AN1, CHD8, TTC5, MPZ, TREML2, NUDT19, DTNA, HMGN3, SMIM9, MBTPS2, OR13C4, NCKAP1L, BRS3, ARHGAP11A, TAS2R8, DIRAS3, PDE7B, SGPP2, CRISP3, UNC13B, TRIM16, SPINK7, RAB9A, E4F1, ENAM,
NECAB1, PDE6G, CDY2A, ENPP5, MYT1L, RRAGB, CCDC14, OR7C1, ITFG1, TMCO2, LACTB2, STYK1, GZMA, FAM186A, CDKN2C, XAGE2, FGFBP2, ABCB11, RNF183, PDCD6IP, TMEM260, IGSF23, SLC1A7, PRR23D2, MYH8,
OPRM1, JPT1, RTRAF, SINHCAF, TENT2, ADA2, DIPK1B, SMIM36, CSTPP1, ACOD1, CFAP300, SMIM30, CRTAP, LYAR, VPS13A, ADAM18, XRCC4, MMAA, KRTAP3-3, TPD52L3, IRAK1BP1, DHX29, SPANXN1, PLCD4, AOAH,
LYZ, GSTA1, EXT1, SPEF1, ZNF331, MROH9, MAPK6, ZC3HC1, MUC19, OR2L3, SNURF, ZNF548, OR7E24, QDPR, TBC1D12, TCTN2, UBAP1L, OR6P1, NSUN3, EFHC1, ZNF136, GFI1B, AASDH, ITGBL1, ACOX3,
CHAC2, CARD8, PAQR8, SLITRK6, GXYLT1, XIAP, ATP6V0B, CGN, ARL6IP5, OR2H2, PSMA7, AGPAT5, INVS, LARP1B, LIN52, MMP12, MAP4K2, CSNK2B, RHOJ, HIGD1B, GRM3, ELMOD2, FEM1C, SETD9, RNASE2,
ZNF35, MPP2, FNDC3A, BDNF, IKZF3, TCEAL4, BRPF3, CEP55, ERC1, TBC1D22A, TMEM140, ZGRF1, ARRDC4, UBE2U, SNX2, FABP4, AKR1C1, NCBP1, CEP295NL, PEX19, IL17RD, WTAP, TCF7L2, SLC35G1, PCDHB4,
LACC1, RBPJ, BLOC1S4, SEMA6A, CTRC, TRIP4, PDE6C, CD4, TMEM141, LYRM1, TIPARP, PHRF1, NDUFS6, ATP13A5, OR5H1, CDC7, PTPRC, MAP1LC3C, NXPE4, PIK3CA, LIX1, CUL5, RPS6KC1, ZNF577, DTX1,
TFEC, TIFA, SLAMF7, C1QTNF9, DUS2, TATDN3, RBM47, SOCS5, PM20D2, MCMDC2, PDPK1, ZBTB20, GCG, RBL1, TSTD2, RCAN3, MTREX, PCLAF, WASHC3, WASHC4, DNAAF4, BEX3, MACIR, CFAP119, NPIPB12,
SPMIP2, ABCE1, PDSS2, PCNP, OR2T35, ACACB, BACC1, TRIM51, ABLIM3, INSL5, RDM1, IGBP1, TPD52L1, LHX9, KBTBD8, C1QBP, SERPINI2, TRIM6-TRIM34, PCDHA11, RASGRP1, CCDC186, RAB29, TLR10, DNAJC15, CDH18,
KIF6, POM121, OR14C36, SLFNL1, ERICH2, OR8U1, POC1B-GALNT4, ATP6V0A4, MRPL47, PRNP, DNAJC28, EXOSC9, DCAF8L2, FSTL5, COL5A2, ZBED6, GALNT15, FAM114A2, ZNF391, SNX12, CLASP1, HOXB8, DZIP3, KRTAP4-6, RNASE8,
ZNF562, NDUFB5, STK31, KDM5D, GYS2, NAALAD2, SPINK13, SEC24D, COPG1, RAB26, ZNF613, USP53, ADRM1, HERPUD2, UBE2Z, MYCT1, MFAP3, ATP1B2, MEF2C, MBD3L5, LMO3, LUC7L2, UST, UNC13C, RUNDC3B,
TPBG, PDYN, GPR55, SCG2, ARHGEF7, PARP9, ZC3H11A, GOLGA1, ZNF283, ELF3, HLF, IPO13, OR5P2, GJA1, HABP2, TCP11L2, MTNR1B, ERI3, OR6K3, GSN, CDC50A, OOSP1, PRKRIP1, FBXO28, OR2F2,
OR51M1, DDIAS, SLC1A4, LELP1, SPRR2E, SPRR2D, TIA1, YPEL1, CIP2A, GRAMD2B, CILK1, SSU72L5, DLGAP4, OR52N4, UNC5B, NUP107, TSPAN19, ZFP42, SPRR4, TNKS2, HLA-DOA, CHRNA6, ANKRD20A1, BPY2C, CCDC181,
SCGB1D2, TRIM54, POLR3B, RIMS1, KLF8, UGT2B15, PIH1D2, CTNNA2, PYHIN1, KIR3DL1, KIR3DL2, HSPB3, PRKG1, OR51F1, ANKUB1, IL10RB, PTPN2, PSMA5, DNAJB6, MST1R, ZFYVE16, OR51I2, OR10T2, SRPRB, STK35,
MAP2K5, LUZP2, BMP5, HLA-DRB1, PEX26, LRRIQ1, OR4C13, OR4C12, OR5AR1, TMEM71, SCAF1, SLC25A40, TNFSF15, OR2B6, BTLA, OR4C3, CRB1, CD200, FAM167A, CD96, NCSTN, LIPF, PTPRF, CLDN2, CCNT1,
SLC9A9, WDPCP, NOP16, CLDN20, BLNK, TYW5, DOK1, RPS3, DPP3, PLEKHA8, IFNA13, PDE4D, SFTPA2, ESS2, MAIP1, RUBCN, RESF1, ZNG1F, TBC1D3I, SCYGR3, SMPD2, GAS2L3, ELP4, SCN1A, DLX6,
NAA50, PI3, IGSF9, FGG, MESP2, CCL19, CPA4, OR9A2, KRTAP20-4, KRTAP19-5, ZNF138, PLA2G4B, KCTD11, FGF12, SNTN, WDR26, CCDC86, RAC2, RNF138, GUCY2C, NPRL3, ORAI1, OR4K14, ATP6V1A, CD5,
IFNA4, ZNF589, IMMP1L, MICAL1, NFIL3, MAGEB5, GRB7, TLR6, CCDC125, FGFBP1, SOAT1, XXYLT1, HTR3C, AKNA, IFNA17, LARS1, PWWP3A, TEDC2, CFAP20DC, IRF2-DT, RASA2, ARL13A, ZNF333, IL33R, SDE2,
AQP9, OR2M5, OR2M4, CYP8B1, OR51I1, POPDC2, IL18R1, RTP1, B3GNT2, POSTN, NAGK, EEF2, PCDHB11, H2BC21, H2AC20, MAT1A, HLA-DOB, SKAP1, GCA, SLC2A2, THBS2

Gene set: FOXD1
forkhead box D1. This gene belongs to the forkhead family of transcription factors which are characterized by a distinct forkhead domain. Studies of the orthologous mouse protein indicate that it functions in kidney development by promoting nephron progenitor differentiation, and it also functions in the development of the retina and optic chiasm. It may also regulate inflammatory reactions and prevent autoimmunity. [provided by RefSeq, Apr 2014] (NCBI Entrez Gene Database, 2297)
Link: https://ncbi.nlm.nih.gov/gene/2297
